Gene list: PMC9607907-Table3.XLSX-Sheet1-ABL1 ABL1
Species: Homo sapiens
Database: Enrichr library Rummagene kinases
Study: PMC9607907
Set type: gene sets mined from supplementary tables of open-access papers
Resource: https://rummagene.com/

Genes (110):
- ACTB (actin beta)
- AKT1 (AKT serine/threonine kinase 1)
- APP (amyloid beta precursor protein)
- AR (androgen receptor)
- ARRB2 (arrestin beta 2)
- ATF2 (activating transcription factor 2)
- CAND1 (cullin associated and neddylation dissociated 1)
- CBL (Cbl proto-oncogene)
- CCDC8 (coiled-coil domain containing 8 subunit of 3M complex)
- CDC5L (cell division cycle 5 like)
- CDK2 (cyclin dependent kinase 2)
- CDKN1A (cyclin dependent kinase inhibitor 1A)
- CLTC (clathrin heavy chain)
- COPS5 (COP9 signalosome subunit 5)
- COPS6 (COP9 signalosome subunit 6)
- CREBBP (CREB binding lysine acetyltransferase)
- CRK (CRK proto-oncogene, adaptor protein)
- CTNNB1 (catenin beta 1)
- CUL1 (cullin 1)
- CUL3 (cullin 3)
- CUL5 (cullin 5)
- CUL7 (cullin 7)
- EED (embryonic ectoderm development)
- EEF1A1 (eukaryotic translation elongation factor 1 alpha 1)
- EEF1A1P5 (eukaryotic translation elongation factor 1 alpha 1 pseudogene 5)
- EGFR (epidermal growth factor receptor)
- EP300 (EP300 lysine acetyltransferase)
- ESR1 (estrogen receptor 1)
- EWSR1 (EWS RNA binding protein 1)
- EZH2 (enhancer of zeste 2 polycomb repressive complex 2 subunit)
- FBXO6 (F-box protein 6)
- FLNA (filamin A)
- FN1 (fibronectin 1)
- FUS (FUS DNA/RNA binding protein)
- GAPDH (glyceraldehyde-3-phosphate dehydrogenase)
- GRB2 (growth factor receptor bound protein 2)
- GSK3B (glycogen synthase kinase 3 beta)
- HDAC1 (histone deacetylase 1)
- HDAC2 (histone deacetylase 2)
- HNRNPA1 (heterogeneous nuclear ribonucleoprotein A1)
- HNRNPA1L2 (heterogeneous nuclear ribonucleoprotein A1 like 2)
- HNRNPA1L3 (heterogeneous nuclear ribonucleoprotein A1 like 3)
- HNRNPU (heterogeneous nuclear ribonucleoprotein U)
- HSP90AA1 (heat shock protein 90 alpha family class A member 1)
- HSP90AA4P (heat shock protein 90 alpha family class A member 4, pseudogene)
- HSP90AB1 (heat shock protein 90 alpha family class B member 1)
- HSP90AB3P (heat shock protein 90 alpha family class B member 3, pseudogene)
- HSPA1A (heat shock protein family A (Hsp70) member 1A)
- HSPA1B (heat shock protein family A (Hsp70) member 1B)
- HSPA4 (heat shock protein family A (Hsp70) member 4)
- HSPA5 (heat shock protein family A (Hsp70) member 5)
- HSPA8 (heat shock protein family A (Hsp70) member 8)
- HSPB1 (heat shock protein family B (small) member 1)
- HSPD1 (heat shock protein family D (Hsp60) member 1)
- ILF3 (interleukin enhancer binding factor 3)
- ITGA4 (integrin subunit alpha 4)
- JUN (Jun proto-oncogene, AP-1 transcription factor subunit)
- KAT5 (lysine acetyltransferase 5)
- KPNB1 (karyopherin subunit beta 1)
- LMNA (lamin A/C)
- MAPK1 (mitogen-activated protein kinase 1)
- MCM2 (minichromosome maintenance complex component 2)
- MDM2 (MDM2 proto-oncogene)
- MYH9 (myosin heavy chain 9)
- NFKB1 (nuclear factor kappa B subunit 1)
- NPM1 (nucleophosmin 1)
- NR3C1 (nuclear receptor subfamily 3 group C member 1)
- NTRK1 (neurotrophic receptor tyrosine kinase 1)
- NUCLEOLIN (nucleolin multifunctional protein)
- PARP1 (poly(ADP-ribose) polymerase 1)
- PIK3R1 (phosphoinositide-3-kinase regulatory subunit 1)
- PML (PML nuclear body scaffold)
- PPP1CA (protein phosphatase 1 catalytic subunit alpha)
- PRKCA (protein kinase C alpha)
- PRKDC (protein kinase, DNA-activated, catalytic subunit)
- PRKN (parkin RBR E3 ubiquitin protein ligase)
- PXN (paxillin)
- RACK1 (receptor for activated C kinase 1)
- RB1 (RB transcriptional corepressor 1)
- RELA (RELA proto-oncogene, NF-kB subunit)
- RNF2 (ring finger protein 2)
- RPA1 (replication protein A1)
- RPA2 (replication protein A2)
- SHC1 (SHC adaptor protein 1)
- SIRT7 (sirtuin 7)
- SMAD2 (SMAD family member 2)
- SMAD3 (SMAD family member 3)
- SMURF1 (SMAD specific E3 ubiquitin protein ligase 1)
- SNW1 (SNW domain containing 1)
- SP1 (Sp1 transcription factor)
- SRC (SRC proto-oncogene, non-receptor tyrosine kinase)
- STAT3 (signal transducer and activator of transcription 3)
- STUB1 (STIP1 homology and U-box containing protein 1)
- TP53 (tumor protein p53)
- TRAF6 (TNF receptor associated factor 6)
- TRIM28 (tripartite motif containing 28)
- TUBB (tubulin beta class I)
- U2AF2 (U2 small nuclear RNA auxiliary factor 2)
- UBC (ubiquitin C)
- UBE2I (ubiquitin conjugating enzyme E2 I)
- VCAM1 (vascular cell adhesion molecule 1)
- VHL (von Hippel-Lindau tumor suppressor)
- XPO1 (exportin 1)
- XRCC6 (X-ray repair cross complementing 6)
- YBX1 (Y-box binding protein 1)
- YWHAB (tyrosine 3-monooxygenase/tryptophan 5-monooxygenase activation protein beta)
- YWHAE (tyrosine 3-monooxygenase/tryptophan 5-monooxygenase activation protein epsilon)
- YWHAG (tyrosine 3-monooxygenase/tryptophan 5-monooxygenase activation protein gamma)
- YWHAQ (tyrosine 3-monooxygenase/tryptophan 5-monooxygenase activation protein theta)
- YWHAZ (tyrosine 3-monooxygenase/tryptophan 5-monooxygenase activation protein zeta)
